Organism: Homo sapiens
Source: miEAA, miRPathDB WikiPathways mature

microRNAs (78):
hsa-miR-103a-3p, hsa-miR-1183, hsa-miR-1255a, hsa-miR-1255b-5p, hsa-miR-125a-5p, hsa-miR-125b-5p, hsa-miR-126-3p, hsa-miR-1268a, hsa-miR-1268b, hsa-miR-135a-5p, hsa-miR-135b-5p, hsa-miR-143-3p, hsa-miR-145-5p, hsa-miR-146a-5p, hsa-miR-148a-3p, hsa-miR-155-5p, hsa-miR-15b-5p, hsa-miR-16-5p, hsa-miR-181a-5p, hsa-miR-182-5p, hsa-miR-184, hsa-miR-195-5p, hsa-miR-196b-5p, hsa-miR-19a-3p, hsa-miR-200b-3p,
hsa-miR-200c-3p, hsa-miR-203a-3p, hsa-miR-204-5p, hsa-miR-205-5p, hsa-miR-21-5p, hsa-miR-223-3p, hsa-miR-224-5p, hsa-miR-23a-3p, hsa-miR-23b-3p, hsa-miR-29b-1-5p, hsa-miR-29b-3p, hsa-miR-30a-5p, hsa-miR-30c-5p, hsa-miR-3134, hsa-miR-33b-5p, hsa-miR-34a-5p, hsa-miR-34c-5p, hsa-miR-371b-3p, hsa-miR-376c-3p, hsa-miR-378a-3p, hsa-miR-422a, hsa-miR-424-5p, hsa-miR-4261, hsa-miR-433-3p, hsa-miR-4473,
hsa-miR-448, hsa-miR-451a, hsa-miR-455-5p, hsa-miR-4632-3p, hsa-miR-4643, hsa-miR-4675, hsa-miR-4703-3p, hsa-miR-4720-3p, hsa-miR-4741, hsa-miR-4789-5p, hsa-miR-4804-3p, hsa-miR-487a-3p, hsa-miR-494-3p, hsa-miR-497-5p, hsa-miR-520f-3p, hsa-miR-542-3p, hsa-miR-550a-3p, hsa-miR-584-5p, hsa-miR-585-3p, hsa-miR-6085, hsa-miR-618, hsa-miR-654-3p, hsa-miR-663a, hsa-miR-6813-5p, hsa-miR-6883-3p,
hsa-miR-708-5p, hsa-miR-9-3p, hsa-miR-93-5p

microRNA set: Interleukin-11 Signaling Pathway
